Organism: Mus musculus
Source: Gene Ontology annotations
Aspect: molecular function
Evidence codes: ISO sequence orthology

Genes annotated directly (3):
- Cyp4f14 (cytochrome P450, family 4, subfamily f, polypeptide 14): enables, ISO
- Cyp4f15 (cytochrome P450, family 4, subfamily f, polypeptide 15): enables, ISO
- Cyp4f40 (cytochrome P450, family 4, subfamily f, polypeptide 40): enables, ISO

GO term: alpha-tocopherol omega-hydroxylase activity
Catalysis of the reaction: (+)-alpha-tocopherol + O2 + reduced [NADPH--hemoprotein reductase] = 13-hydroxy-alpha-tocopherol + H+ + H2O + oxidized [NADPH--hemoprotein reductase].
Identifier: GO:0052871
Synonyms: alpha-tocopherol 13-hydroxylase activity
Parent terms: is a oxidoreductase activity, acting on paired donors, with incorporation or reduction of molecular oxygen, reduced flavin or flavoprotein as one donor, and incorporation of one atom of oxygen
